Organism: Homo sapiens
Source: Harmonizome dataset CTD Gene-Disease Associations
Set type: disease
Association: gene-disease associations by manual literature curation
Measurement: association by literature curation

Genes (1):
- SLC22A2 (solute carrier family 22 member 2)

Gene set: Common Cold
An upper respiratory tract disease which involves inflammation of the mucous membranes of the nose, throat, eyes, and eustachian tubes with watery then purulent discharge. This is an acute contagious disease caused by rhinoviruses, human parainfluenza viruses, human respiratory syncytial virus, influenza viruses, adenoviruses, enteroviruses, or metapneumovirus. (Human Disease Ontology, DOID_10459)
Link: http://ctdbase.org/detail.go?type=disease&acc=MESH:D003139
